ZNF513 (zinc finger protein 513)
Homo sapiens, TransmiR v3, ChIP-seq

Level 1: binding at a predicted promoter (26):
hsa-mir-10a, hsa-mir-1469, hsa-mir-3680-2, hsa-mir-3911, hsa-mir-597, hsa-mir-486-1, hsa-mir-661, hsa-mir-3688-2, hsa-mir-8063, hsa-mir-4466, hsa-mir-9-2, hsa-mir-1244-4, hsa-mir-3671, hsa-mir-8057, hsa-mir-101-1, hsa-mir-12136, hsa-mir-6799, hsa-mir-1244-2, hsa-mir-124-1, hsa-mir-1244-3, hsa-mir-3187, hsa-mir-4710, hsa-mir-5690, hsa-mir-7703, hsa-mir-4296,
hsa-mir-4774

Level 2: binding at a promoter supported by high-throughput data (13):
hsa-mir-1278 hsa-mir-28 hsa-mir-3656 hsa-mir-4485 hsa-mir-4738 hsa-mir-4762 hsa-mir-4785 hsa-mir-4803 hsa-mir-548e hsa-mir-5586 hsa-mir-576 hsa-mir-6505 hsa-mir-6798
